# MYT1L (myelin transcription factor 1 like)

Organism: Homo sapiens
Source: ChEA3 tissue library, innate immunity
Content: genes co-expressed with the factor in samples of this tissue

Co-expressed genes (300):
CHL1, NOVA1, PAK3, DCX, SOX11, RAB3C, SCN3B, MAP2, NRXN1, ROBO2, GRIN2B, RBFOX2, KIF3A, KIAA0408, RBFOX1, MAGI1, DLG2, RUNX1T1, EBF2, FNBP1L, MAP6, EBF3, DPYSL3, SCD5, GRIA2,
SERTAD4, ANK2, CACNA2D1, KIAA1549, PPFIA2, DCLK2, TUB, SEMA6A, NREP, MCF2L, NFIB, ZIC1, ARK2C, NAP1L3, CSRNP3, ABI2, NMNAT2, TMEM178B, CTNND2, RP3-403A15.5, ADCY1, GNG2, MORN4, ELAVL2, POU3F2,
FRRS1L, NOL4, GRIA4, TUBB2B, PNMA2, KIF5C, DPP10, MAPK10, ST8SIA2, NCAN, CNTN1, NFIA, SLC17A6, CASK, CD24, SNAP91, REEP1, LRATD1, DCLK1, NPAS3, GPM6A, ASXL3, ADGRB3, TMEM35A, RP11-382A20.3,
TCAF1, CADPS, NAPB, IRX2, ST6GAL2, CPLX2, SYT1, PTPRD, RGMB, SRGAP3, KIAA1549L, CASTOR3P, POU3F4, SCN3A, FAM171A1, SCHIP1, PPP2R2B, ADCYAP1R1, GPM6B, SYT13, KCNQ2, KIF5A, STOX2, GRIA3, CXADR,
KIF26B, ELAVL4, NSG2, CTNNA2, ADCYAP1, IL17RD, DDAH1, CACNG8, DACH1, FAT3, CRMP1, LMX1B, GPC2, PFN2, PKIA, PAK5, NUDT11, WNK3, KIF21A, ARHGAP21, NEO1, POU4F1, MN1, KLHDC8A, NTM,
ATCAY, PEG3, PHYHIPL, NHLH2, SCN2A, SLC35F1, NEUROD6, MTURN, B3GALNT1, TMEFF1, TTC3, ADGRL3, SOBP, SRCIN1, CNTN4, UNC5D, CLVS2, ROBO1, THSD7A, RCN2, SOX9, NDRG4, VANGL2, GRIA1, ST8SIA1,
MYEF2, DNER, RGS8, WNK2, FEZ1, SV2A, INA, NRG3, POU3F3, DPYSL5, USP22, CHD5, DIRAS3, MAST1, PNMA8A, AUTS2, DZIP1, NOVA2, SORBS1, RFX4, ZNF536, MAP9, CDH2, FZD3, ARFGEF3,
PRR36, SOX4, MYH10, UNC13A, NLGN4X, PLPPR4, ZNF711, TFAP2B, RCOR2, NUDT3, AGAP1, ZIC4, MAPT, MAGI3, WNT3, CASD1, GPR161, PCDH10, LMTK3, MBOAT2, EN1, BCL11B, SIX2, NBEA, KLC1,
PSD2, HSDL1, NLGN3, CACHD1, HTATSF1, PTPRZ1, CDK5R1, ABAT, NAP1L2, GABRA2, TMOD2, TMEFF2, MAP1B, SNCAIP, FHOD3, KIF3C, CBX1, STMN2, GOLGA2P10, FGF11, PGAP4, RAB6B, GPRASP1, ZNF532, PPP1R9A,
AKAP6, GABRB3, DZIP3, PIP4K2B, PEG10, GNAO1, HMGN1, TMTC4, PAX3, APLP1, ARL10, NCAM2, WNT7A, FLRT3, PLPPR1, SEPTIN3, LRRC4C, SOX1, AFDN, NYAP1, SYT4, ATP1A3, CCDC184, RAB9B, PIK3R3,
FIBIN, EFNB3, TUBB4A, CPE, DIRAS1, TRIM2, PHF21B, RALGPS1, BSN, RALYL, PTPRN2, JAM2, CXXC4, NEGR1, SHC3, FSTL5, MEX3A, NUDT10, MEGF10, CNR1, PBX1, NRCAM, RFTN2, PSIP1, NOS1AP,
ARHGEF25, TCEAL2, ADGRL2, SBK1, NRXN2, PGAP1, NSG1, ADCY5, ZIC3, WASF3, DOK6, LRRC7, RUFY3, SLC4A4, ATP1A2, BEX1, FAM171B, SYT11, TSPAN5, SDK1, DAB1, JPH4, ADD2, DLG3, ERBB4
